Transcription factor: MEF2A (myocyte enhancer factor 2A)
Species: Homo sapiens
Database: ChEA3 tissue library, hematopoietic
Content: genes co-expressed with the factor in samples of this tissue

Co-expressed genes (300):
IGHV3-30-2 USP9YP34 IGHV3-79 DUX4L47 CNN2P1 H1-7 RP11-463C14.1 TTN GS1-531I17.2 TMEM200A RP11-468N14.11 ELOCP28 RP11-466J24.1 PRSS51 IGHV3-33-2 SLFN5 TRBVB RP11-12A20.4 RPLP1P6 BLNK RIC1 DUX4L37 IGHJ3P DUX4L46 UBE2E2
CTB-133G6.1 RP11-638L3.4 DUX4L50 ZSCAN23 UMODL1 KMT2A RP11-27G13.5 RP11-19N8.3 RP11-432M8.20 BPTF SLC9B2 IFNL1 OR4A15 LHCGR USP9YP13 CNGA4 AC016691.2 RP11-374M1.11 NREP UFSP2 RP11-432M8.9 AKR1D1P1 RP3-415N12.1 BICD2 DGKD
CTD-2331H12.8 HNRNPA3P11 CXCR4 AHDC1 NPTX2 ZNF101P1 PPIAL4C ZHX2 RP11-680L20.1 MN1 SERPINB12 LGMNP1 MED13L SEPTIN9 CLRN3 TVP23B RPL12P35 VN2R9P CENPIP1 CHCHD2P8 RP11-488L18.6 AKAP13 RP11-216M21.9 CTB-47B11.1 OR4A6P
AIMP1P1 TRIM51HP CFAP90 RP11-432N13.2 RP4-633H17.2 USP17L23 RAP1GAP2 CLEC4A TTC7A ENTPD5 RP11-157L3.10 ZNF740 VN2R3P IGHV1OR15-3 OSBPL3 TOP2B SPAG11A PKD2 RCSD1 MALT1 ETS1 MRRFP1 MOB4 CIITA TSPAN3
SEMA4D TUT4 RP11-77K12.5 TFB2M BRD7P2 RP11-294C11.5 PARP14 CSPG4 EDEM1 HMGN2P9 AC005255.5 LRRFIP1 IRF8 CD79A CTNNA1P1 RP4-545C24.5 SYNE3 NAGA CYGB PAX5 GNG5B NCOA3 PPP4R3A TRIM25 CD38
KAT6A RP11-9G10.1 SYK RANBP3L CCNI ZMIZ1 RPL7P31 TRIM34 HMGN1P17 PIGCP1 TUBG1P IQGAP1 VPS33B PREX1 TNK2 ATP5PBP5 NSMCE3 FICD SSBP2 AP001258.5 ZNF608 PPP4R3B PAG1 CYTH1 CERK
RP3-435K13.1 VPS13C YWHAEP5 PRKX DUX4L27 MFSD6 PRR14L KIAA0513 UTRN RP4-669L17.8 IGHM PM20D1 RASSF5 ATP10A ARHGAP27 NPM1P25 CD22 CD19 HMGB1P21 FOXJ2 PDLIM2 HSD17B12 FSCN2 RPL30P13 FAM53B
SLC38A2 LEF1 NPIPB4 MYLK MST1R RP11-552O4.2 RP11-344G13.2 BCL7A SMAD4 SNX4 SYVN1 BACH2 RP3-477M7.5 BRWD1 RP11-443B9.1 APOA1 RPS27P16 HMGN2P32 TMEM60 MSL3 ARL4C ZNF718 UHRF1 ADAM20 RP11-761B3.1
AC083863.5 LTB CERKL SSH2 SPIB RP11-728K20.1 AC007395.4 RPL7AP12 RP11-168J18.6 SCYL2 CTD-2207O23.3 FIP1L1 ADH5P3 MBNL3 SPDEF RNASE6 RP11-203I2.2 SMARCD1 EFCAB8 PANX2 PSD2 OGFRL1 VAV3 POU2F2 CLDN2
VN1R38P RAPGEF1 AEBP1 SOX4 TCP10L3 NAT14 ENTPD4 SEC23A RASGRP2 NRBF2P4 GLYAT ZMYM2 BNIP3P40 DDX17 TCL1A XYLT1 MACF1 RP11-162A12.3 PCMTD1 RP11-812I20.2 CD72 SBF1 BCL6 RP11-488L18.3 KCTD13
TEP1 AC104650.1 AUTS2 ZNF326 RP11-203M5.6 RNF19A MAPK8IP3 FKRP ZNF205 ZNF816 HIF1AN CEP295NL CARD11 PTK2B TRPC4 MED13 MPRIP RP11-512F24.1 KCNJ1 RP11-959F10.5 PIPSL KDM5A IGHVII-78-1 NIBAN3 KMT2D
CD1C MAP9 MPEG1 AFF3 APBB1IP RBM25 AC131097.4 RAET1K GIT2 RP11-526K21.2 ZBTB18 BAALC PRKCE ADCK2 SPHAR CYFIP2 HMGXB3 HFM1 RP11-824M15.3 TSEN34 HIP1R MYO18A TRIM22 RAD17P1 PPP1R18
